# viral exocytosis

Organism: Canis lupus familiaris
Source: Gene Ontology annotations
Aspect: biological process
Evidence codes: IEA electronic annotation

The exit of a fully formed virion particles from the host cell by exocytosis via a host vesicle.

Genes annotated directly (1):
- ARL8B (ADP ribosylation factor like GTPase 8B): involved in, IEA

Identifier: GO:0046754
Synonyms: viral egress by exocytosis
Parent terms: is a non-lytic viral release
